Organism: Homo sapiens
Source: DisGeNET, all sources
Class: Disease or Syndrome

Score below 0.1, mostly text-mined (7):
- APOE (apolipoprotein E)
- CSF2 (colony stimulating factor 2)
- IL1B (interleukin 1 beta)
- IL18 (interleukin 18)
- LAMC2 (laminin subunit gamma 2)
- IL22 (interleukin 22)
- SESN2 (sestrin 2)

Disease: NEUTROPHIL ACTIN DYSFUNCTION
UMLS: C1850380
